Transitional CD8+ T cell, Blood
Homo sapiens, CellMarker 2.0

Papers: Single-cell transcriptome and TCR profiling reveal activated and expanded T cell populations in Parkinson's disease. Cell discovery 2021 (PMID 34282123)
Tissue: Blood
Condition: normal

Marker genes (1):
- GZMK (granzyme K): experiment (PMID 34282123)
